Phox2b (paired-like homeobox 2b)
Mus musculus, RegNetwork

Targets (2):
- Rgs4 (regulator of G-protein signaling 4)
- Trim11 (tripartite motif-containing 11)
